# Gilbert syndrome

Organism: Homo sapiens
Source: DISEASES (Jensen lab), knowledge channel; confidence from 1 to 5

A bilirubin metabolic disorder that involves elevated levels of unconjugated bilirubin as bilirubin is not being conjugated as a result of reduced glucuronyltransferase activity.

Genes annotated directly (1):
- UGT1A1 (UDP glucuronosyltransferase family 1 member A1): confidence 5, MedlinePlus

Identifier: DOID:2739
Synonyms: Arias type hyperbilirubinemia; constitutional hyperbilirubinemia; constitutional liver dysfunction; Familial Nonhemolytic Jaundice; Gilbert's Disease; Gilbert's Syndrome
Parent terms: is a bilirubin metabolic disorder; is a Hereditary Hyperbilirubinemia
